GO term: autophagosome organization
Species: Mus musculus
Database: Gene Ontology annotations
Description: A process that is carried out at the cellular level which results in the assembly, arrangement of constituent parts, or disassembly of an autophagosome.
Identifier: GO:1905037
Synonyms: autophagic vacuole organization
Parent terms: is a vacuole organization; part of macroautophagy
Child terms with annotated genes: autophagosome assembly (111); regulation of autophagosome size (4)
Aspect: biological process
Evidence codes: IBA biological aspect of ancestor; IEA electronic annotation; IGI genetic interaction; IMP mutant phenotype; ISO sequence orthology

Genes annotated directly (9):
- Atg9b (autophagy related 9B): acts upstream of or within, IMP (occurs in hepatocyte) PMID:28740555
- Pik3c2b (phosphatidylinositol-4-phosphate 3-kinase catalytic subunit type 2 beta): acts upstream of or within, IGI with Pik3c2a PMID:24098492
- Spg11 (SPG11, spatacsin vesicle trafficking associated): acts upstream of or within, ISO PMID:25365221
- Zfyve26 (zinc finger, FYVE domain containing 26): acts upstream of or within, ISO PMID:25365221
- Pik3c2a (phosphatidylinositol-4-phosphate 3-kinase catalytic subunit type 2 alpha): acts upstream of or within, IGI with Pik3c2b PMID:24098492
- Atp13a2 (ATPase type 13A2): involved in, IEA; ISO
- Gimap6 (GTPase, IMAP family member 6): acts upstream of or within, IMP PMID:29718959
- Gba1 (glucosylceramidase beta 1): acts upstream of or within, IMP PMID:23707074
- Bcas3 (BCAS3 microtubule associated cell migration factor): involved in, IBA

Further genes annotated to more specific terms (113):
- Trim32 (tripartite motif-containing 32)
- Becn1 (beclin 1, autophagy related)
- Traf6 (TNF receptor-associated factor 6)
- Gabarapl2 (GABA type A receptor associated protein like 2)
- Trp53inp1 (transformation related protein 53 inducible nuclear protein 1)
- Lamtor1 (late endosomal/lysosomal adaptor, MAPK and MTOR activator 1)
- Bag3 (BCL2-associated athanogene 3)
- Rps6kb1 (ribosomal protein S6 kinase B1)
- F830016B08Rik (RIKEN cDNA F830016B08 gene)
- Rptor (regulatory associated protein of MTOR, complex 1)
- Cul1 (cullin 1)
- Rab23 (RAB23, member RAS oncogene family)
- 9930111J21Rik1 (RIKEN cDNA 9930111J21 gene 1)
- Atg12 (autophagy related 12)
- Bnip3 (BCL2/adenovirus E1B interacting protein 3)
- Pacs2 (phosphofurin acidic cluster sorting protein 2)
- Atg5 (autophagy related 5)
- Mtor (mechanistic target of rapamycin kinase)
- Btrc (beta-transducin repeat containing protein)
- Ulk1 (unc-51 like kinase 1)
- Mapk3 (mitogen-activated protein kinase 3)
- Tcirg1 (T cell, immune regulator 1, ATPase, H+ transporting, lysosomal V0 protein A3)
- Ubqln1 (ubiquilin 1)
- Prkaa1 (protein kinase, AMP-activated, alpha 1 catalytic subunit)
- Ambra1 (autophagy/beclin 1 regulator 1)
- Retreg1 (reticulophagy regulator 1)
- Wipi1 (WD repeat domain, phosphoinositide interacting 1)
- Atg3 (autophagy related 3)
- Elavl1 (ELAV like RNA binding protein 1)
- Atg16l1 (autophagy related 16 like 1)
- Ep300 (E1A binding protein p300)
- Ulk3 (unc-51-like kinase 3)
- Atg101 (autophagy related 101)
- Arfip2 (ARF interacting protein 2)
- Rb1cc1 (RB1-inducible coiled-coil 1)
- Trp53inp2 (transformation related protein 53 inducible nuclear protein 2)
- Rab1a (RAB1A, member RAS oncogene family)
- Tgtp1 (T cell specific GTPase 1)
- Dnajc16 (DnaJ heat shock protein family (Hsp40) member C16)
- Usp7 (ubiquitin specific peptidase 7)
- Rab1b (RAB1B, member RAS oncogene family)
- Elapor1 (endosome-lysosome associated apoptosis and autophagy regulator 1)
- Atg4b (autophagy related 4B, cysteine peptidase)
- Wipi2 (WD repeat domain, phosphoinositide interacting 2)
- Retreg2 (reticulophagy regulator family member 2)
- Wdr45b (WD repeat domain 45B)
- Rbx1 (ring-box 1)
- Atg10 (autophagy related 10)
- Setd2 (SET domain containing 2)
- Atm (ataxia telangiectasia mutated)
- Wdr45 (WD repeat domain 45)
- Synpo2 (synaptopodin 2)
- Syk (spleen tyrosine kinase)
- Rab33a (RAB33A, member RAS oncogene family)
- Atg7 (autophagy related 7)
- Emc6 (ER membrane protein complex subunit 6)
- Ap5z1 (adaptor-related protein complex 5, zeta 1 subunit)
- Chek2 (checkpoint kinase 2)
- Rab43 (RAB43, member RAS oncogene family)
- Atg9a (autophagy related 9A)
- Atg4a (autophagy related 4A, cysteine peptidase)
- Psen1 (presenilin 1)
- Iigp1 (interferon inducible GTPase 1)
- Gm12185 (predicted gene 12185)
- Epm2a (epilepsy, progressive myoclonic epilepsy, type 2 gene alpha)
- Ulk2 (unc-51 like kinase 2)
- Irgq (immunity-related GTPase family, Q)
- Stbd1 (starch binding domain 1)
- Igtp (interferon gamma induced GTPase)
- Rragc (Ras-related GTP binding C)
- Atg4c (autophagy related 4C, cysteine peptidase)
- Vmp1 (vacuole membrane protein 1)
- Rufy4 (RUN and FYVE domain containing 4)
- Atp2a2 (ATPase, Ca++ transporting, cardiac muscle, slow twitch 2)
- Gabarapl1 (GABA type A receptor associated protein like 1)
- Atg14 (autophagy related 14)
- Smurf1 (SMAD specific E3 ubiquitin protein ligase 1)
- Stx12 (syntaxin 12)
- Rheb (Ras homolog enriched in brain)
- Irgm2 (immunity-related GTPase family M member 2)
- Tmem41b (transmembrane protein 41B)
- Atg2b (autophagy related 2B)
- Rraga (Ras-related GTP binding A)
- Map1lc3b (microtubule-associated protein 1 light chain 3 beta)
- Gm4841 (predicted gene 4841)
- Atg2a (autophagy related 2A)
- Gm5431 (predicted gene 5431)
- Lrba (LPS-responsive beige-like anchor)
- Sting1 (stimulator of interferon response cGAMP interactor 1)
- Map1lc3a (microtubule-associated protein 1 light chain 3 alpha)
- Csnk1a1 (casein kinase 1, alpha 1)
- Tom1 (target of myb1 trafficking protein)
- Atg4d (autophagy related 4D, cysteine peptidase)
- Gabarap (gamma-aminobutyric acid receptor associated protein)
- Retreg3 (reticulophagy regulator family member 3)
- Cln3 (CLN3 lysosomal/endosomal transmembrane protein, battenin)
- Trim21 (tripartite motif-containing 21)
- Ubqln2 (ubiquilin 2)
- Rab33b (RAB33B, member RAS oncogene family)
- Deptor (DEP domain containing MTOR-interacting protein)
- Stx17 (syntaxin 17)
- Mfn2 (mitofusin 2)
- Rab19 (RAB19, member RAS oncogene family)
- Atg13 (autophagy related 13)
- Atg16l2 (autophagy related 16 like 2)
- Zranb1 (zinc finger, RAN-binding domain containing 1)
- Irgm1 (immunity-related GTPase family M member 1)
- Pik3c3 (phosphatidylinositol 3-kinase catalytic subunit type 3)
- Ctsd (cathepsin D)
- Tgtp2 (T cell specific GTPase 2)
- Becn2 (beclin 2)
- Ube3c (ubiquitin protein ligase E3C)
- Ap4m1 (adaptor-related protein complex AP-4, mu 1)
